Hamartomatous stomach polyps
Homo sapiens, Human Phenotype Ontology gene annotations

Polyp-like protrusions which are histologically hamartomas located in the stomach.

Identifier: HP:0004795
Parent terms: is a Hamartomatous polyposis; is a Neoplasm of the stomach

Genes with this phenotype in their diseases (1):
- PTCH1 (patched 1): basal cell nevus syndrome 1 (OMIM:109400)
